trehalose catabolic process
Escherichia coli K-12, Gene Ontology annotations

The chemical reactions and pathways resulting in the breakdown of trehalose, a disaccharide that consists of two molecules of glucose and is isomeric with sucrose.

Identifier: GO:0005993
Synonyms: mycose catabolic process; mycose catabolism; mykose catabolic process; mykose catabolism; trehalose breakdown; trehalose catabolism
Parent terms: is a trehalose metabolic process; is a disaccharide catabolic process
Aspect: biological process
Evidence codes: IBA biological aspect of ancestor; IDA direct assay; IEA electronic annotation; IMP mutant phenotype

Genes annotated directly (4):
- treC (trehalose-6-phosphate hydrolase): acts upstream of or within, IMP PMID:2160944 | involved in, IEA
- treF (cytoplasmic trehalase): acts upstream of or within, IMP PMID:8892826 | involved in, IEA; IBA
- treA (periplasmic trehalase): acts upstream of or within, IMP PMID:2820965 | involved in, IDA PMID:17455176; IEA; IBA
- ygjK (glycoside hydrolase): involved in, IBA
